Organism: Caenorhabditis elegans
Source: WormEnrichr library Coexpression Predicted GO Molecular Function 2018
Set type: genes predicted for the term from their co-expression with genes already linked to it

Genes (65):
- let-418 (Protein let-418)
- snr-1 (Small nuclear ribonucleoprotein Sm D3)
- dpff-1 (Zinc finger protein dpff-1)
- rsp-8 (RNA-binding protein;RRM domain-containing protein)
- mei-1 (Meiotic spindle formation protein mei-1)
- dpy-30 (Dosage compensation protein dpy-30)
- saps-1 (Serine/threonine-protein phosphatase 6 regulatory subunit)
- cfim-1 (Cleavage and polyadenylation specificity factor subunit 5)
- rpb-7 (DNA-directed RNA polymerase II subunit RPB7)
- cdl-1 (Histone RNA hairpin-binding protein)
- htz-1 (Histone H2A.V)
- hrpa-1 (Heterogeneous nuclear ribonucleoprotein A1)
- cdt-1 (CDT1 Geminin-binding domain-containing protein)
- pmlr-1 (FHA domain-containing protein)
- rae-1 (mRNA export factor rae-1)
- rsp-3 (putative splicing factor, arginine/serine-rich 3)
- cyb-1 (G2/mitotic-specific cyclin-B1)
- brc-1 (Breast cancer type 1 susceptibility protein homolog;RING-type E3 ubiquitin transferase BRCA1)
- csn-5 (COP9 signalosome complex subunit 5)
- snr-5 (putative small nuclear ribonucleoprotein F)
- ska-1 (SKA complex subunit 1)
- ceh-21 (Homeobox protein ceh-21)
- mom-5 (Protein mom-5)
- dscc-1 (Sister chromatid cohesion protein DCC1)
- rsp-2 (putative splicing factor, arginine/serine-rich 2)
- ceh-38 (Homeobox protein ceh-38;One cut domain family member)
- cpf-2 (RRM domain-containing protein)
- rpb-10 (DNA-directed RNA polymerases I, II, and III subunit RPABC5)
- his-72 (Histone H3.3 type 2)
- lin-54 (CRC domain-containing protein;Protein lin-54)
- act-2 (Actin-2)
- ced-4 (Cell death protein 4)
- unc-61 (Septin;Septin-type G domain-containing protein)
- chk-1 (Serine/threonine-protein kinase chk-1)
- ani-1 (Anillin-like protein 1)
- pbrm-1 (Bromo domain-containing protein;HMG box domain-containing protein)
- ubc-18 (Ubiquitin-conjugating enzyme E2 ubc-18)
- evl-18 (Cell division control protein 45 homolog)
- mdt-18 (Mediator of RNA polymerase II transcription subunit 18)
- ekl-4 (DNA methyltransferase 1-associated protein 1)
- unc-59 (Septin)
- crn-1 (Flap endonuclease 1)
- zen-4 (Kinesin-like protein)
- pola-1 (DNA polymerase)
- ced-9 (Apoptosis regulator ced-9)
- lsm-1 (U6 snRNA-associated Sm-like protein LSm1)
- sup-17 (Disintegrin and metalloproteinase domain-containing protein 10 homolog)
- snu-13 (Small nuclear ribonucleoprotein associated homolog 13)
- pig-1 (Maternal embryonic leucine zipper kinase)
- sex-1 (Steroid hormone receptor family member cnr14)
- rfc-3 (Replication factor C subunit 3)
- lsy-22 (STI1 domain-containing protein)
- orc-2 (Origin recognition complex subunit 2)
- cyk-4 (Rac GTPase-activating protein 1)
- pot-1 (Protection of telomeres homolog 1)
- scc-1 (Sister chromatid cohesion protein 1)
- snr-3 (Sm domain-containing protein;putative small nuclear ribonucleoprotein Sm D1)
- elof-1 (Transcription elongation factor 1 homolog)
- tipn-1 (Protein TIPIN homolog)
- snrp-3 (U1 small nuclear ribonucleoprotein C)
- rsp-4 (putative splicing factor, arginine/serine-rich 4)
- Y39G8B.2 (NADP-dependent oxidoreductase domain-containing protein)
- Y48A6B.3 (Putative H/ACA ribonucleoprotein complex subunit 2-like protein)
- nfyb-1 (Nuclear transcription factor Y subunit nfyb-1)
- rsp-6 (putative splicing factor, arginine/serine-rich 6)

Gene set: protein serine/threonine kinase activator activity (GO:0043539)
